# cell body rind of adult gnathal ganglion

Organism: Drosophila melanogaster
Source: Alliance of Genome Resources curated wild-type expression

Region of the adult brain cell body rind that overlies the neuropil of the gnathal ganglion.

Genes expressed here (1):
- PICK1 (Protein interacting with C kinase 1): (adult stage, immunohistochemistry) PMID:19757495

Identifier: FBbt:00100210
Synonyms: cell body rind around the gnathal ganglion; cell body rind around the GNG; cortex of adult gnathal ganglion; GCBR; rGNG
Parent terms: is a cell body rind region; part of adult gnathal ganglion; part of cell body rind of adult subesophageal zone
